# PMC5731705-pone.0189664.s004.xlsx-DN Vs Null-GO 0007155

Organism: Homo sapiens
Source: Enrichr library Rummagene signatures
Set type: gene sets mined from supplementary tables of open-access papers
Resource: https://rummagene.com/

Labelled down (121):
- ABI3BP (ABI family member 3 binding protein)
- ACVRL1 (activin A receptor like type 1)
- ADAM15 (ADAM metallopeptidase domain 15)
- AJUBA (ajuba LIM protein)
- ALCAM (activated leukocyte cell adhesion molecule)
- AMIGO2 (adhesion molecule with Ig like domain 2)
- ANGPT1 (angiopoietin 1)
- ANTXR1 (ANTXR cell adhesion molecule 1)
- APBB1IP (amyloid beta precursor protein binding family B member 1 interacting protein)
- APOD (apolipoprotein D)
- AZI2 (5-azacytidine induced 2)
- BCAS3 (BCAS3 microtubule associated cell migration factor)
- CAPG (capping actin protein, gelsolin like)
- CCL2 (C-C motif chemokine ligand 2)
- CCN5 (cellular communication network factor 5)
- CCND3 (cyclin D3)
- CD47 (CD47 molecule)
- CDH2 (cadherin 2)
- CITED2 (Cbp/p300 interacting transactivator with ED-rich tail 2)
- CNN2 (calponin 2)
- CNTNAP1 (contactin associated protein 1)
- COBLL1 (cordon-bleu WH2 repeat protein like 1)
- COL15A1 (collagen type XV alpha 1 chain)
- COL5A3 (collagen type V alpha 3 chain)
- COL7A1 (collagen type VII alpha 1 chain)
- COL8A2 (collagen type VIII alpha 2 chain)
- COMP (cartilage oligomeric matrix protein)
- CTPS1 (CTP synthase 1)
- CYP26B1 (cytochrome P450 family 26 subfamily B member 1)
- DAB1 (DAB adaptor protein 1)
- DDR1 (discoidin domain receptor tyrosine kinase 1)
- DPT (dermatopontin)
- EFNB1 (ephrin B1)
- EGFL7 (EGF like domain multiple 7)
- EGR1 (early growth response 1)
- EMP2 (epithelial membrane protein 2)
- EPHA2 (EPH receptor A2)
- FAP (fibroblast activation protein alpha)
- FAT1 (FAT atypical cadherin 1)
- FAT4 (FAT atypical cadherin 4)
- FBLIM1 (filamin binding LIM protein 1)
- FOXF1 (forkhead box F1)
- GBP1 (guanylate binding protein 1)
- GBP2 (guanylate binding protein 2)
- GBP3 (guanylate binding protein 3)
- GLI2 (GLI family zinc finger 2)
- GPAM (glycerol-3-phosphate acyltransferase, mitochondrial)
- GPM6B (glycoprotein M6B)
- GPNMB (glycoprotein nmb)
- HAS2 (hyaluronan synthase 2)
- HSPB1 (heat shock protein family B (small) member 1)
- ICAM1 (intercellular adhesion molecule 1)
- ID1 (inhibitor of DNA binding 1)
- IGFBP7 (insulin like growth factor binding protein 7)
- IL1B (interleukin 1 beta)
- IL6 (interleukin 6)
- IL7R (interleukin 7 receptor)
- ITGA1 (integrin subunit alpha 1)
- ITGA11 (integrin subunit alpha 11)
- ITGA4 (integrin subunit alpha 4)
- KIF26B (kinesin family member 26B)
- LAMA2 (laminin subunit alpha 2)
- LAMB3 (laminin subunit beta 3)
- LCP1 (lymphocyte cytosolic protein 1)
- LDB1 (LIM domain binding 1)
- LMO7 (LIM domain 7)
- LRP6 (LDL receptor related protein 6)
- MCAM (melanoma cell adhesion molecule)
- MFGE8 (milk fat globule EGF and factor V/VIII domain containing)
- MIA3 (MIA SH3 domain ER export factor 3)
- MPDZ (multiple PDZ domain crumbs cell polarity complex component)
- MYL9 (myosin light chain 9)
- NCAM1 (neural cell adhesion molecule 1)
- NIBAN2 (niban apoptosis regulator 2)
- NINJ1 (ninjurin 1)
- NT5E (5'-nucleotidase ecto)
- PAICS (phosphoribosylaminoimidazole carboxylase and phosphoribosylaminoimidazolesuccinocarboxamide synthase)
- PAK1 (p21 (RAC1) activated kinase 1)
- PARK7 (Parkinsonism associated deglycase)
- PCMT1 (protein-L-isoaspartate (D-aspartate) O-methyltransferase)
- PDE5A (phosphodiesterase 5A)
- PDLIM1 (PDZ and LIM domain 1)
- PHLDB2 (pleckstrin homology like domain family B member 2)
- PLEKHA2 (pleckstrin homology domain containing A2)
- PNP (purine nucleoside phosphorylase)
- PPL (periplakin)
- PREX1 (phosphatidylinositol-3,4,5-trisphosphate dependent Rac exchange factor 1)
- PRLR (prolactin receptor)
- PTN (pleiotrophin)
- PTPRJ (protein tyrosine phosphatase receptor type J)
- PTPRK (protein tyrosine phosphatase receptor type K)
- PTPRM (protein tyrosine phosphatase receptor type M)
- PTPRS (protein tyrosine phosphatase receptor type S)
- RAC2 (Rac family small GTPase 2)
- RGMB (repulsive guidance molecule BMP co-receptor b)
- RPL34 (ribosomal protein L34)
- RUVBL1 (RuvB like AAA ATPase 1)
- S100A10 (S100 calcium binding protein A10)
- SATB1 (SATB homeobox 1)
- SDC4 (syndecan 4)
- SEMA5A (semaphorin 5A)
- SFRP1 (secreted frizzled related protein 1)
- SFRP2 (secreted frizzled related protein 2)
- SLC7A11 (solute carrier family 7 member 11)
- SNED1 (sushi, nidogen and EGF like domains 1)
- SOX4 (SRY-box transcription factor 4)
- SPON1 (spondin 1)
- SRPX2 (sushi repeat containing protein X-linked 2)
- SSPN (sarcospan)
- SVEP1 (sushi, von Willebrand factor type A, EGF and pentraxin domain containing 1)
- TENM3 (teneurin transmembrane protein 3)
- TGFB1 (transforming growth factor beta 1)
- TGM2 (transglutaminase 2)
- THBS4 (thrombospondin 4)
- TNFAIP6 (TNF alpha induced protein 6)
- TNIP1 (TNFAIP3 interacting protein 1)
- TNXA (tenascin XA (pseudogene))
- TNXB (tenascin XB)
- TYRO3 (TYRO3 protein tyrosine kinase)
- WNT5A (Wnt family member 5A)
- YKT6 (YKT6 vesicular SNARE protein)

Study: PMC5731705
